biosynthetic process
Bos taurus, Gene Ontology annotations

A cellular process consisting of the biochemical pathways by which a living organism synthesizes chemical substances. This typically represents the energy-requiring part of metabolism in which simpler substances are transformed into more complex ones.

Identifier: GO:0009058
Synonyms: anabolism; biosynthesis; synthesis
Parent terms: is a metabolic process
Child terms with annotated genes: urea cycle (6); nitric oxide biosynthetic process (9); acetylcholine biosynthetic process (2); lipid biosynthetic process (347); peptidyl-hypusine biosynthetic process (2); amino acid biosynthetic process (43); macromolecule biosynthetic process (2380); nucleoside triphosphate biosynthetic process (48); deoxyribonucleoside diphosphate biosynthetic process (2); deoxyribonucleotide biosynthetic process (3); amine biosynthetic process (16); carbohydrate biosynthetic process (61); collagen biosynthetic process (11); tetrapyrrole biosynthetic process (17); nucleobase-containing compound biosynthetic process (1433); modified amino acid biosynthetic process (28); indole-containing compound biosynthetic process (5); hormone biosynthetic process (23); pteridine-containing compound biosynthetic process (17); flavin-containing compound biosynthetic process (2); peptide biosynthetic process (12); metabolic compound salvage (35); sulfur compound biosynthetic process (61); small molecule biosynthetic process (266); secondary metabolite biosynthetic process (8); nucleobase biosynthetic process (14); aldehyde biosynthetic process (8); phenol-containing compound biosynthetic process (14); purine-containing compound biosynthetic process (139); pyridine-containing compound biosynthetic process (19); pyrimidine-containing compound biosynthetic process (38); organophosphate biosynthetic process (355); olefinic compound biosynthetic process (4); carbohydrate derivative biosynthetic process (406); primary amino compound biosynthetic process (3); lactone biosynthetic process (3); ether biosynthetic process (6); cannabinoid biosynthetic process (1); reactive oxygen species biosynthetic process (6)
Aspect: biological process
Further genes annotated only to more specific terms: 3065
Evidence codes: IDA direct assay

Genes annotated directly (1):
- PRL (prolactin): involved in, IDA (occurs in mammary gland; happens during lactation) PMID:6754783
